Term: tyrosinemia
Species: Homo sapiens
Database: DISEASES (Jensen lab), knowledge channel; confidence from 1 to 5
Description: An amino acid metabolic disorder that involves impaired break down of the amino acid tyrosine.
Identifier: DOID:9275
Synonyms: FAH deficiency; fumarylacetoacetase deficiencies; fumarylacetoacetase deficiency; fumarylacetoacetase deficiency disease; fumarylacetoacetase deficiency diseases; Hereditary Tyrosinemia
Parent terms: is a Metabolic Brain Diseases, Inborn; is a amino acid metabolic disorder

Genes annotated directly (3):
- FAH (fumarylacetoacetate hydrolase): confidence 5, MedlinePlus
- HPD (4-hydroxyphenylpyruvate dioxygenase): confidence 5, MedlinePlus
- TAT (tyrosine aminotransferase): confidence 5, MedlinePlus
